Set: MP_RETINA_OUTER_NUCLEAR_LAYER_DEGENERATION
Species: Mus musculus
Database: MSigDB 2026.2.Mm, Mammalian Phenotype Ontology
Description: a retrogressive impairment or destruction of the retinal layer that contains the nuclei and cell bodies of rods and cones
Exact source: MP:0008518

Members (53):
- Arl3 (ADP-ribosylation factor-like 3)
- Rpgr (retinitis pigmentosa GTPase regulator)
- Pcare (photoreceptor cilium actin regulator)
- Sdccag8 (serologically defined colon cancer antigen 8)
- Bbs1 (Bardet-Biedl syndrome 1)
- Rbp4 (retinol binding protein 4, plasma)
- Ptpn6 (protein tyrosine phosphatase, non-receptor type 6)
- Mfsd2a (MFSD2 lysolipid transporter A, lysophospholipid)
- Cx3cr1 (C-X3-C motif chemokine receptor 1)
- Tub (TUB bipartite transcription factor)
- Ccr2 (C-C motif chemokine receptor 2)
- Ttll3 (tubulin tyrosine ligase-like family, member 3)
- Crx (cone-rod homeobox)
- Fam161a (family with sequence similarity 161, member A)
- Irs2 (insulin receptor substrate 2)
- Reep6 (receptor accessory protein 6)
- Asic3 (acid-sensing ion channel 3)
- Nr2e3 (nuclear receptor subfamily 2, group E, member 3)
- Mfrp (membrane frizzled-related protein)
- Vldlr (very low density lipoprotein receptor)
- Rs1 (retinoschisis (X-linked, juvenile) 1 (human))
- Epg5 (ectopic P-granules 5 autophagy tethering factor)
- Rho (rhodopsin)
- Tmem138 (transmembrane protein 138)
- Clcn2 (chloride channel, voltage-sensitive 2)
- Gngt1 (guanine nucleotide binding protein (G protein), gamma transducing activity polypeptide 1)
- Cep290 (centrosomal protein 290)
- Prom1 (prominin 1)
- Alms1 (ALMS1, centrosome and basal body associated)
- Cct2 (chaperonin containing TCP1 subunit 2)
- Bbs10 (Bardet-Biedl syndrome 10)
- Nmnat1 (nicotinamide nucleotide adenylyltransferase 1)
- Gt(ROSA)26Sor (gene trap ROSA 26, Philippe Soriano)
- Bbs2 (Bardet-Biedl syndrome 2)
- Rdh13 (retinol dehydrogenase 13 (all-trans and 9-cis))
- Bbs7 (Bardet-Biedl syndrome 7)
- Tulp1 (TUB like protein 1)
- Nphp1 (nephronophthisis 1 (juvenile) homolog (human))
- Atp1b2 (ATPase, Na+/K+ transporting, beta 2 polypeptide)
- Cnga1 (cyclic nucleotide gated channel alpha 1)
- Atxn7 (ataxin 7)
- Pde6b (phosphodiesterase 6B, cGMP, rod receptor, beta polypeptide)
- Rpe65 (retinal pigment epithelium 65)
- Irf3 (interferon regulatory factor 3)
- Prph2 (peripherin 2)
- Il6 (interleukin 6)
- Pnpla2 (patatin-like phospholipase domain containing 2)
- Ccl2 (C-C motif chemokine ligand 2)
- Hkdc1 (hexokinase domain containing 1)
- Atf6 (activating transcription factor 6)
- Fscn2 (fascin actin-bundling protein 2)
- Mef2d (myocyte enhancer factor 2D)
- Cacna1f (calcium channel, voltage-dependent, alpha 1F subunit)
